Organism: Caenorhabditis elegans
Source: Gene Ontology annotations
Aspect: cellular component
Evidence codes: IDA direct assay

Genes annotated directly (2):
- rab-11.1 (Ras-related protein rab-11.1): is active in, IDA PMID:26506309
- rei-1 (Guanine nucleotide exchange factor rei-1): is active in, IDA PMID:26506309

GO term: Golgi trans cisterna membrane
The lipid bilayer surrounding any of the thin, flattened compartments that form the trans portion of the Golgi complex.
Identifier: GO:1990676
Synonyms: trans-Golgi cisterna membrane
Parent terms: is a Golgi cisterna membrane; part of Golgi trans cisterna
